HMOX1 (Homo sapiens): relations recorded in MSigDB transcription factor motif sets

HMOX1 has its expression controlled by CREB1; MAX; MYC; MYCN; REPIN1; SREBF1.